endoplasmic reticulum to Golgi vesicle-mediated transport
Sus scrofa, Gene Ontology annotations

The directed movement of substances from the endoplasmic reticulum (ER) to the Golgi, mediated by COP II vesicles. Small COP II coated vesicles form from the ER and then fuse directly with the cis-Golgi. Larger structures are transported along microtubules to the cis-Golgi.

Identifier: GO:0006888
Synonyms: anterograde (ER to Golgi) transport; anterograde transport, endoplasmic reticulum to Golgi; anterograde transport, ER to Golgi; anterograde vesicle-mediated transport, endoplasmic reticulum to Golgi; anterograde vesicle-mediated transport, ER to Golgi; endoplasmic reticulum to Golgi transport
Parent terms: is a intracellular transport; is a Golgi vesicle transport
Child terms with annotated genes: COPII-coated vesicle budding (23)
Aspect: biological process
Evidence codes: IBA biological aspect of ancestor; IEA electronic annotation; ISS sequence or structural similarity

Genes annotated directly (4):
- SAR1A (secretion associated Ras related GTPase 1A): involved in, ISS; IBA; IEA
- RAB1A (RAB1A, member RAS oncogene family): involved in, ISS
- SPAST (spastin): involved in, IEA; ISS
- SAR1B (secretion associated Ras related GTPase 1B): involved in, ISS; IBA; IEA

Genes annotated directly: involved in, IBA; IEA (11):
ACBD3, BET1, COG3, MIA3, PREB, SEC16A, SEC16B, TBC1D20, TRAPPC4, WHAMM, ZW10

Genes annotated directly: involved in, IBA (31):
A0A4X1VAJ5, A0A5G2QET8, A0A5G2QZ07, ARCN1, CNIH4, COPB1, IER3IP1, LMAN1, LMAN1L, LMAN2, LMAN2L, LOC100524609, MIA2, RABGGTA, STX5, TMED1, TMED10, TMED11, TMED2, TMED3, TMED4, TMED5, TMED6, TMED7, TMED9,
TRAPPC3, TRAPPC3L, TRAPPC5, TRAPPC6A, TRIP11, USO1

Genes annotated directly: involved in, IEA (41):
SEC24B, CREB3L2, KLHL12, ERGIC1, ERGIC2, ERGIC3, SEC23IP, GOLT1B, TRAPPC2, YKT6, SEC24C, CD81, SEC31A, YIF1B, VAPB, GOSR1, YIPF4, SEC23B, SEC31B, CUL3, TFG, TRAPPC2L, SURF4, TRAPPC11, SEC23A,
COPA, RANGRF, BCAP29, SEC24A, TRAPPC12, SEC22B, ANK1, SEC24D, GOLT1A, A0A8W4F9H1, MPPE1, YIPF6, RAB43, STX17, YIPF5, BCAP31

Genes annotated directly: involved in, IEA; IBA (5):
- TEX261 (testis expressed 261)
- SEC22A (SEC22 homolog A, vesicle trafficking protein)
- YIPF7 (Yip1 domain family member 7)
- SEC22C (SEC22 homolog C, vesicle trafficking protein)
- YIF1A (Yip1 interacting factor homolog A, membrane trafficking protein)

Further genes annotated to more specific terms (5):
CIDEB, LRRK2, MAPK15, SCAP, SEC13
